Curated Gene Ontology annotations of one organism
Evidence codes: IDA direct assay; IMP mutant phenotype

extracellular region (cellular component, GO:0005576)
- Q0H293 (Big defensin): located in, IDA PMID:16597463

defense response to Gram-negative bacterium (biological process, GO:0050829)
- Q0H293: involved in, IMP PMID:16597463

defense response to Gram-positive bacterium (biological process, GO:0050830)
- Q0H293: involved in, IMP PMID:16597463

defense response to fungus (biological process, GO:0050832)
- Q0H293: involved in, IMP PMID:16597463

Organism: Argopecten irradians
